# PBX3 (PBX homeobox 3)

Organism: Homo sapiens
Source: ChEA3 tissue library, adipose
Content: genes co-expressed with the factor in samples of this tissue

Co-expressed genes (300):
ABI1, UBE2B, ULK2, SGMS1, OSBPL9, IGIP, ZMYND11, MBNL2, CNBP, CAB39, UBL3, GPBP1, PAFAH1B1, MTF2, SMARCE1, C6orf62, TMSB4X, VEZF1, KCMF1, SP3, ANAPC4, DDX5, MEF2A, SUMO2, GGNBP2,
ZBTB18, HNRNPA2B1, CALM2, PUM2, CNEP1R1, RAB14, HNRNPK, PTBP2, MBNL1, TSPAN12, AFTPH, USP12, TAPT1, MSL2, HBP1, UBE2D3, TENT4B, MORF4L1, MSANTD2, HNRNPA3, CCNT2, VAPA, CEP57, SRSF10, TM6SF1,
RNF146, FCHO2, ZNF706, TAB2, SLAIN2, RAP1B, RNF139, ZDHHC6, WAC, CAPZA2, EMC2, PAPOLA, H3-3A, PPID, SKAP2, CREBL2, PPP1CB, SNX2, HNRNPH2, RYK, TTC19, H3-3B, EED, FBXO3, THOC1,
RIOK3, ATF2, HMGB1, LUC7L2, CCNY, ETF1, SEPTIN7, DAZAP2, FBXO11, YBX1, CDK19, DYNLT3, SMAD4, TSPAN7, SF3B1, CTSO, SH3BGRL, VPS54, VAMP4, SPIN1, SACM1L, SHTN1, DDX3X, CREBZF, ISM1,
LSM14A, GUCY1B1, HNRNPH1, RP11-597D13.7, CCDC174, TMEM100, EIF4G2, TBC1D15, ADK, ARL15, BET1P1, ZNF449, HNRNPA1L2, PPP3CB, CASD1, RNF38, RANP4, CSGALNACT2, RSBN1, TAF9B, KBTBD2, SNX5, YTHDC1, AGFG1, RBM39,
MEAF6, PHF10, RP11-468E2.1, SMNDC1, FAR1, HNMT, PPP1CC, ATG4C, LRRCC1, USP4, MARCHF5, RP11-490K7.4, KMT5B, TENT2, LIPJ, MAP4K3, PPM1A, ZFAND6, GGTA1P, APPL1, SRSF1, NR2C1, MBIP, PLEKHF2, NAAA,
DNAJC7, ZBTB14, TOP2B, ZBTB26, SNX4, IQCB1, CHUK, RNF13, RAB28, TIA1, CGRRF1, RAB1A, SNW1, FBXL3, XPO7, LMBRD1, GPR137B, PCMTD1, SRSF2, RBM26, RABL3, SEPSECS, DPP8, TDRD7, INTS6L,
NDFIP1, ATG3, TM9SF3, WWP1, SELENOP, PCNP, NEK7, SPOP, DHX40, CLDND1, BMP5, ZDHHC17, CYP39A1, FNBP1L, TMEM167B, PLCB4, TBC1D12, ARL8B, CASP12, PICALM, CTBP2P7, RRAGB, RCBTB1, RAPGEF4, AP1S2,
MSL1, TEC, PRPF38B, NONOP2, QKI, RNF11, FBXO38, VAMP8, FASLG, PRORSD1P, USPL1, IVNS1ABP, CREG1, YWHAH, CD164, PRP4K, METTL14, SMAP1, CRIP3, CNOT6, TSPAN2, ETNK1, DNAJC8, WDR26, CP,
INTS4P2, DDX50, BMI1, IKZF5, NFYB, PPP2R5C, CTD-2623N2.3, LAPTM4A, GPR34, VPS29, SEMA3E, C11orf58, SETD3, CTBP2, CTNNB1, OSTM1, TSN, MAPK8, PPP4R1L, PDCD10, WDR44, RP11-32B5.1, SYNCRIP, KAT2B, ING3,
PCMTD2, HOXA2, TUBB8, UBE2D2, STX7, CSDE1, KRCC1, OXR1, PRPF39, PPP2CA, CTC-448F2.6, ZNF204P, KATNA1, ENPP4, MAGI3, RIC8B, CLCN3P1, PPP3R1, SLU7, ANKRD46, ANXA1, HDC, EIF5, ZNF625-ZNF20, NR1D2,
BRCA1, TXLNB, RAB6C, ING4, RELCH, KLHL13, SUMO1P1, MAP2K4, SERBP1P3, NMI, CGGBP1, GABARAPL2, SRSF5, UBE2G1, CEP120, MBD2, TDP2, NXT2, CPSF6, RCOR3, POLR2M, RP11-295H24.3, APH1A, RP11-438L7.3, DCUN1D4
